Organism: Xenopus laevis
Source: Gene Ontology annotations
Aspect: biological process
Evidence codes: IEA electronic annotation

Genes annotated directly: acts upstream of or within, IEA (9):
- ccdc88a.L (coiled-coil domain containing 88A L homeolog)
- ccdc88a.S (coiled-coil domain containing 88A S homeolog)
- ccdc88c.L (coiled-coil domain containing 88C L homeolog)
- ccdc88c.S (coiled-coil domain containing 88C S homeolog)
- hook1.L (hook microtubule-tethering protein 1 L homeolog)
- hook1.S (hook microtubule-tethering protein 1 S homeolog)
- hook2.L (hook microtubule-tethering protein 2 L homeolog)
- hook3.L (hook microtubule-tethering protein 3 L homeolog)
- hook3.S (hook microtubule-tethering protein 3 S homeolog)

Further genes annotated to more specific terms (25):
app.L, borcs5.L, cep131.L, daw1.S, dync2i1.L, dync2i1.S, dync2li1.S, ift25.L, ift43.L, ift46.S, ift70a.S, ift74.L, ift74.S, ift81.L, ift81.S, kif1a.L, kif1a.S, kif1b.L, kif3a.L, kif3a.S, mgarp.L, pcm1.L, spast.S, wdr19.L, wdr35.S

GO term: cytoskeleton-dependent intracellular transport
The directed movement of substances along cytoskeletal fibers such as microfilaments or microtubules within a cell.
Identifier: GO:0030705
Parent terms: is a intracellular transport
Child terms with annotated genes: transport along microtubule (25)
